RAG1 (recombination activating 1)
Homo sapiens, ChEA3 tissue library, pancreas

Content: genes co-expressed with the factor in samples of this tissue

Co-expressed genes (300):
TP53TG3D, LZIC, DBX2, CD101, RAB8B, ARHGAP19-SLIT1, ALOX5AP, TMEM273, RP11-578F21.9, TRIM34, ADORA3, MPP7, SMIM2, ABI1, TXNDC16, MFAP1, HSD3B2, ARNT, ODAD2P1, CSTF2T, RHBDD1, CPPED1, MAP2K5, OR8T1P, ZNF45,
GPR137B, UBE2Q2, MS4A15, TESK2, MYCT1, KRT1, SNAP23, ATP7A, KLHL8, NCOA4, EXOC6, FAM114A2, TXLNB, OR4A40P, ELF1, RP11-8J23.1, ATF1, PRKCQ, RP11-4K3__A.3, LRCH1, PCMTD1, PZP2P, GPR65, VAV3, LRRK2,
PTGDR, TP53TG3F, VTI1B, GLCE, NINJ2, CRTAM, SH2D1B, RP11-195C7.3, ZNF501, OR7E37P, CD244, RP11-248J23.7, SETD3, RPL22, AC096649.1, RP11-51L5.1, AP000889.2, DCAF12, RP11-609L23.2, HIGD1AP8, DNAI4, RP11-270L13.1, RIC8B, GOLGA8CP, RP11-401F2.2,
ARPC3, CBX3P8, GIPC2, RP11-809H16.3, CIR1P3, RP11-404O13.4, SGMS1, RIT1, OR4C1P, OR10AE3P, CDYL2, RP11-158I9.1, AC013264.1, CTD-2028E8.1, RP11-363H12.1, RP1-144C9.2, RP11-700P18.2, ATG4C, KIR2DL1, TFCP2, PPP2R3C, ZNF366, RAB6A, FCHO2, MTND5P23,
OR4N2, EI24P1, ZSCAN32, RNASE6, CYRIA, BCL2, CGNL1, RP11-113D6.10, EIF4A1P3, RFESDP1, CMPK1, FAM13B, RHCE, CLEC1A, ZNF214, GGTA2P, RP11-428G5.1, STX7, HSPE1P2, NXT1P1, RPS6KC1, MS4A13, CREB1, CARD6, RPL12P6,
MED28P8, OR7E111P, CCDC175, MINDY3, PCCA, ZNF143, SNX6, STAU2, MORC3, AC007389.2, CTSG, FADS2B, SLCO4C1, DNAJC16, RP11-97O12.3, AKAP7, GTF3AP6, SHOC2, RP11-112J1.1, TPTE2P5, RP11-266K4.1, TMSB4XP1, MMP21, RP11-730A19.7, ADPRH,
DUTP5, CTD-2014N11.1, AP000797.2, SAA3P, PDE6H, RAB13, CELF2, COX8C, RNF212B, ACOD1, MS4A4A, OR7E106P, RPL17P40, JCAD, RP11-429A20.2, BCL2A1, RP11-1042B17.2, AC133551.1, GIT2, SERBP1P4, PRKG1, AC241377.1, TRMT1L, MYL4, DENND2D,
CASP1, GRPEL2P2, H3-5, RP11-113K21.1, RP11-234N17.1, XXBAC-BCX360G3.2, XXBAC-BPG554J19.2, RPL13P, SNN, OR7E43P, TRBV6-5, RP11-333A23.2, C2orf69P1, RPL11P5, CCDC70, COX5AP2, NR1H4, MRPS21P1, RP11-306I1.1, RP4-575N6.2, GS1-388B5.4, RP11-366I13.3, SLC25A30, TTC33, RP11-108B14.4,
RP1-290I10.2, AC136612.1, SAR1AP3, RNF20, APBB1IP, RPL13AP, SH2D2A, SPTLC1P4, RP11-119H12.1, RP11-69M1.4, RP11-569G9.7, KLRF1, RPS15AP40, PPP1R2P10, RP11-227H15.7, AC007551.2, C2CD4D, OBI1, JRKL, RP11-132G19.3, LYN, C8orf48, TTC41P, IRF2, MSN,
MEOX2, ZMAT2, RNF144B, RPLP1P13, CAMP, EIF4EBP2, CTD-2547E10.6, ATE1, RP11-234B24.5, CASP5, ARMH3, ARL6IP1P2, SCGB1D2, RP11-20O24.4, RP11-793K1.1, MEF2C, FHP1, GYS2, RP11-439A17.5, RP11-214K3.25, GIMAP8, MTATP6P13, IGBP1P1, RPL23AP25, ANO6,
IL17C, RP11-434J24.2, RSU1, IFTAP, CTD-2182N23.1, RP11-348H3.5, CTNNA3, AC006539.2, HTR3A, NMNAT1P1, EPS15, RP11-432I13.6, FAM117B, SLC9A9, GPBP1L1, RP11-1281K21.3, RP11-438J1.1, C21orf91, TBCEL, RP11-195C7.2, CTD-2410N18.1, CTB-31N19.4, EIF4A1P13, CTD-2515H24.1, RP5-1068B5.1,
RPS15AP17, NELL1, ZCCHC17, TXK, CNOT6L, GZMA, RAP1B, CEPT1, RPEL1, DGKG, CHRNE, RP11-401E9.3, PRF1, RPL29P28, RP11-277B15.1, HEBP1, GNGT2, RP11-113C12.8, TENT5C, RP11-347H15.5, RP11-597K23.1, MIER1, IL26, ANKRD13A, RPL13AP25
